# L-threonine catabolic process

Organism: Arabidopsis thaliana
Source: Gene Ontology annotations
Aspect: biological process
Evidence codes: IBA biological aspect of ancestor; IEA electronic annotation; IMP mutant phenotype

The chemical reactions and pathways resulting in the breakdown of L-threonine.

Genes annotated directly (2):
- THA1 (threonine aldolase 1): acts upstream of or within, IMP PMID:17172352 | involved in, IBA; IEA
- THA2 (threonine aldolase 2): acts upstream of or within, IMP PMID:17172352 | involved in, IBA; IEA

Identifier: GO:0006567
Synonyms: threonine breakdown; threonine catabolism; threonine degradation
Parent terms: is a L-threonine metabolic process; is a amino acid catabolic process; is a proteinogenic amino acid catabolic process
